Organism: Aspergillus nidulans FGSC A4
Source: Gene Ontology annotations
Aspect: biological process
Evidence codes: IEA electronic annotation

Genes annotated directly (1):
- ste20: involved in, IEA

GO term: negative regulation of sterol import
Any process that stops, prevents or reduces the frequency, rate or extent of sterol import.
Identifier: GO:2000910
Synonyms: negative regulation of sterol influx; negative regulation of sterol uptake
Parent terms: is a negative regulation of sterol transport; is a regulation of sterol import
Regulates: negatively regulates sterol import
